# primary failure of tooth eruption

Organism: Xenopus tropicalis
Source: Alliance of Genome Resources disease annotations
Evidence codes: IEA electronic annotation

A tooth disease characterized by incomplete tooth eruption despite the presence of a clear eruption pathway that has material basis in heterozygous mutation in the PTHR1 gene on chromosome 3p21.31.

Associated genes (1):
- pth1r (parathyroid hormone 1 receptor): implicated via orthology, IEA based on PTH1R (Hsa)

Identifier: DOID:0111341
Synonyms: dental noneruption; PFE; Posterior Openbite, Familial; POSTERIOR OPENBITE MALOCCLUSION, FAMILIAL; Primary Failure of Eruption, Nonsyndromic; Primary Retention of Teeth
Parent terms: is a autosomal dominant disease; is a tooth disease
